# small GTPase binding (GO:0031267)

Organism: Mus musculus
Source: miEAA, GO Annotations indirect mature

microRNAs (314):
mmu-let-7b-5p, mmu-miR-101a-3p, mmu-miR-101b-3p, mmu-miR-101c, mmu-miR-10a-5p, mmu-miR-10b-5p, mmu-miR-1187, mmu-miR-1192, mmu-miR-1194, mmu-miR-1195, mmu-miR-1198-5p, mmu-miR-1199-5p, mmu-miR-122-5p, mmu-miR-124-3p, mmu-miR-1251-5p, mmu-miR-125a-3p, mmu-miR-125a-5p, mmu-miR-125b-5p, mmu-miR-1264-3p, mmu-miR-126a-3p, mmu-miR-126a-5p, mmu-miR-128-3p, mmu-miR-129-1-3p, mmu-miR-129-2-3p, mmu-miR-129-5p,
mmu-miR-1298-5p, mmu-miR-1306-5p, mmu-miR-136-5p, mmu-miR-137-3p, mmu-miR-138-5p, mmu-miR-139-5p, mmu-miR-140-5p, mmu-miR-142a-5p, mmu-miR-144-3p, mmu-miR-145a-5p, mmu-miR-148a-3p, mmu-miR-149-5p, mmu-miR-150-5p, mmu-miR-151-5p, mmu-miR-154-5p, mmu-miR-15a-5p, mmu-miR-15b-5p, mmu-miR-16-5p, mmu-miR-17-5p, mmu-miR-181a-5p, mmu-miR-181b-5p, mmu-miR-181c-5p, mmu-miR-181d-5p, mmu-miR-182-5p, mmu-miR-185-5p,
mmu-miR-186-5p, mmu-miR-188-3p, mmu-miR-1894-5p, mmu-miR-1895, mmu-miR-1896, mmu-miR-1904, mmu-miR-1906, mmu-miR-1907, mmu-miR-190a-5p, mmu-miR-1927, mmu-miR-1928, mmu-miR-1929-5p, mmu-miR-1933-3p, mmu-miR-194-5p, mmu-miR-1941-5p, mmu-miR-1943-5p, mmu-miR-1950, mmu-miR-1954, mmu-miR-1955-5p, mmu-miR-1958, mmu-miR-195a-5p, mmu-miR-1960, mmu-miR-1964-5p, mmu-miR-1968-5p, mmu-miR-1971,
mmu-miR-1981-5p, mmu-miR-1983, mmu-miR-199a-3p, mmu-miR-199b-3p, mmu-miR-19b-3p, mmu-miR-1b-5p, mmu-miR-203-3p, mmu-miR-205-5p, mmu-miR-208a-5p, mmu-miR-210-3p, mmu-miR-216a-5p, mmu-miR-216b-5p, mmu-miR-2183, mmu-miR-21a-5p, mmu-miR-221-3p, mmu-miR-222-3p, mmu-miR-223-3p, mmu-miR-224-5p, mmu-miR-24-3p, mmu-miR-25-3p, mmu-miR-26a-5p, mmu-miR-27a-3p, mmu-miR-27b-3p, mmu-miR-290a-5p, mmu-miR-292a-5p,
mmu-miR-296-3p, mmu-miR-297a-5p, mmu-miR-297b-3p, mmu-miR-297b-5p, mmu-miR-297c-5p, mmu-miR-298-5p, mmu-miR-29a-3p, mmu-miR-29b-3p, mmu-miR-29c-3p, mmu-miR-301b-3p, mmu-miR-3057-3p, mmu-miR-3058-5p, mmu-miR-3059-5p, mmu-miR-3064-3p, mmu-miR-3064-5p, mmu-miR-3065-5p, mmu-miR-3070-2-3p, mmu-miR-3070-3p, mmu-miR-3071-5p, mmu-miR-3072-3p, mmu-miR-3074-2-3p, mmu-miR-3074-5p, mmu-miR-3078-5p, mmu-miR-3079-5p, mmu-miR-3081-3p,
mmu-miR-3082-5p, mmu-miR-3084-3p, mmu-miR-3085-3p, mmu-miR-3087-3p, mmu-miR-3089-3p, mmu-miR-3089-5p, mmu-miR-3090-3p, mmu-miR-3097-3p, mmu-miR-3097-5p, mmu-miR-30a-5p, mmu-miR-30b-5p, mmu-miR-30c-5p, mmu-miR-30d-5p, mmu-miR-30e-5p, mmu-miR-31-5p, mmu-miR-3102-3p, mmu-miR-3102-5p, mmu-miR-3104-3p, mmu-miR-3105-5p, mmu-miR-3106-5p, mmu-miR-3110-5p, mmu-miR-32-5p, mmu-miR-320-3p, mmu-miR-322-5p, mmu-miR-323-3p,
mmu-miR-324-3p, mmu-miR-325-3p, mmu-miR-326-3p, mmu-miR-329-3p, mmu-miR-33-3p, mmu-miR-33-5p, mmu-miR-330-5p, mmu-miR-339-5p, mmu-miR-340-5p, mmu-miR-342-3p, mmu-miR-344d-3p, mmu-miR-344e-3p, mmu-miR-344f-3p, mmu-miR-344f-5p, mmu-miR-344g-3p, mmu-miR-345-3p, mmu-miR-3470a, mmu-miR-3470b, mmu-miR-3471, mmu-miR-3473a, mmu-miR-3473b, mmu-miR-3473c, mmu-miR-3473d, mmu-miR-3474, mmu-miR-3475-3p,
mmu-miR-34a-5p, mmu-miR-34b-5p, mmu-miR-34c-5p, mmu-miR-351-5p, mmu-miR-362-3p, mmu-miR-362-5p, mmu-miR-363-3p, mmu-miR-363-5p, mmu-miR-367-3p, mmu-miR-369-3p, mmu-miR-374b-5p, mmu-miR-374c-5p, mmu-miR-377-3p, mmu-miR-380-3p, mmu-miR-381-3p, mmu-miR-382-5p, mmu-miR-384-3p, mmu-miR-384-5p, mmu-miR-3961, mmu-miR-3962, mmu-miR-3967, mmu-miR-410-3p, mmu-miR-412-3p, mmu-miR-421-3p, mmu-miR-425-5p,
mmu-miR-431-5p, mmu-miR-449a-5p, mmu-miR-449b, mmu-miR-449c-5p, mmu-miR-463-3p, mmu-miR-466a-3p, mmu-miR-466a-5p, mmu-miR-466b-3p, mmu-miR-466c-3p, mmu-miR-466d-3p, mmu-miR-466d-5p, mmu-miR-466e-3p, mmu-miR-466e-5p, mmu-miR-466f-3p, mmu-miR-466h-3p, mmu-miR-466i-3p, mmu-miR-466i-5p, mmu-miR-466k, mmu-miR-466l-3p, mmu-miR-466l-5p, mmu-miR-466m-3p, mmu-miR-466n-3p, mmu-miR-466o-3p, mmu-miR-466p-3p, mmu-miR-466p-5p,
mmu-miR-466q, mmu-miR-467f, mmu-miR-467g, mmu-miR-484, mmu-miR-494-3p, mmu-miR-495-3p, mmu-miR-496a-3p, mmu-miR-497a-5p, mmu-miR-503-5p, mmu-miR-504-5p, mmu-miR-5098, mmu-miR-5101, mmu-miR-5104, mmu-miR-5107-5p, mmu-miR-511-3p, mmu-miR-511-5p, mmu-miR-5113, mmu-miR-5114, mmu-miR-5116, mmu-miR-5118, mmu-miR-5119, mmu-miR-5121, mmu-miR-5125, mmu-miR-5127, mmu-miR-5133,
mmu-miR-5135, mmu-miR-532-3p, mmu-miR-532-5p, mmu-miR-539-3p, mmu-miR-540-5p, mmu-miR-541-5p, mmu-miR-544-3p, mmu-miR-544-5p, mmu-miR-546, mmu-miR-547-3p, mmu-miR-582-3p, mmu-miR-582-5p, mmu-miR-590-5p, mmu-miR-654-3p, mmu-miR-664-3p, mmu-miR-665-3p, mmu-miR-667-3p, mmu-miR-669b-5p, mmu-miR-669c-3p, mmu-miR-669c-5p, mmu-miR-669e-5p, mmu-miR-669f-3p, mmu-miR-669g, mmu-miR-669i, mmu-miR-669j,
mmu-miR-669m-3p, mmu-miR-669n, mmu-miR-669o-5p, mmu-miR-674-5p, mmu-miR-684, mmu-miR-686, mmu-miR-691, mmu-miR-692, mmu-miR-693-5p, mmu-miR-697, mmu-miR-698-3p, mmu-miR-703, mmu-miR-706, mmu-miR-709, mmu-miR-712-5p, mmu-miR-713, mmu-miR-717, mmu-miR-741-3p, mmu-miR-743b-5p, mmu-miR-758-3p, mmu-miR-759, mmu-miR-760-5p, mmu-miR-762, mmu-miR-767, mmu-miR-770-5p,
mmu-miR-7a-5p, mmu-miR-7b-5p, mmu-miR-804, mmu-miR-872-5p, mmu-miR-876-3p, mmu-miR-876-5p, mmu-miR-882, mmu-miR-883a-3p, mmu-miR-883a-5p, mmu-miR-883b-3p, mmu-miR-9-5p, mmu-miR-92a-3p, mmu-miR-92b-3p, mmu-miR-96-5p
